# aripiprazole lauroxil

Organism: Homo sapiens
Source: DrugCentral

Targets (10):
- DRD2 (dopamine receptor D2): partial agonist; mechanism of action; pKi 9.469; gpcr
- DRD3 (dopamine receptor D3): pKi 9.097; gpcr
- DRD4 (dopamine receptor D4): pKi 7.357; gpcr
- HRH1 (histamine receptor H1): pKi 7.215; gpcr
- HTR1A (5-hydroxytryptamine receptor 1A): partial agonist; mechanism of action; pKi 8.77; gpcr
- HTR1B (5-hydroxytryptamine receptor 1B): agonist; pKi 6.1; gpcr
- HTR1D (5-hydroxytryptamine receptor 1D): agonist; pKi 7.2; gpcr
- HTR2A (5-hydroxytryptamine receptor 2A): antagonist; mechanism of action; pKi 8.469; gpcr
- HTR2C (5-hydroxytryptamine receptor 2C): pKi 7.824; gpcr
- HTR7 (5-hydroxytryptamine receptor 7): pKi 7.409; gpcr
